# Lung v1-L1-Artery

Organism: Homo sapiens
Source: Enrichr library Azimuth 2023
Set type: marker genes of a cell type
Resource: https://azimuth.hubmapconsortium.org/

Genes (9):
- EPAS1 (endothelial PAS domain protein 1)
- PTPRB (protein tyrosine phosphatase receptor type B)
- GJA5 (gap junction protein alpha 5)
- SEMA3G (semaphorin 3G)
- HEY1 (hes related family bHLH transcription factor with YRPW motif 1)
- FBLN5 (fibulin 5)
- ARGLU1 (arginine and glutamate rich 1)
- BMX (BMX non-receptor tyrosine kinase)
- EFNB2 (ephrin B2)
